Organism: Homo sapiens
Source: Probes & Drugs

Targets (9):
- ALDH1A1 (aldehyde dehydrogenase 1 family member A1): biochemical pActivity 5.95
- ALOX15 (arachidonate 15-lipoxygenase): biochemical pActivity 4.7
- CYP1A2 (cytochrome P450 family 1 subfamily A member 2): biochemical pActivity 4.4
- CYP2C19 (cytochrome P450 family 2 subfamily C member 19): biochemical pActivity 4.6
- CYP2C9 (cytochrome P450 family 2 subfamily C member 9): biochemical pActivity 4.7
- CYP3A4 (cytochrome P450 family 3 subfamily A member 4): biochemical pActivity 6.0
- HPGD (15-hydroxyprostaglandin dehydrogenase): biochemical pActivity 4.7
- KIF11 (kinesin family member 11): biochemical pActivity 4.88; cellular pActivity 5.21
- MAPK1 (mitogen-activated protein kinase 1): biochemical pActivity 4.6

Compound: MONASTROL
